Gene set: RFC1
Species: Homo sapiens
Database: Harmonizome dataset MSigDB Cancer Gene Co-expression Modules
Description: replication factor C (activator 1) 1, 145kDa. This gene encodes the large subunit of replication factor C, a five subunit DNA polymerase accessory protein, which is a DNA-dependent ATPase required for eukaryotic DNA replication and repair. The large subunit acts as an activator of DNA polymerases, binds to the 3' end of primers, and promotes coordinated synthesis of both strands. It may also have a role in telomere stability. Alternatively spliced transcript variants encoding different isoforms have been noted for this gene. [provided by RefSeq, Mar 2011] (NCBI Entrez Gene Database, 5981)
Link: http://www.broadinstitute.org/gsea/msigdb/cards/MORF_RFC1
Set type: co-expressed gene
Association: gene-gene associations by co-expression of genes across collections of microarray samples
Measurement: gene expression by microarray or RNA-seq

Genes (109):
CSTF3 ARID3A FANCG USP14 EIF4E LDB1 CLPX FRYL RBBP8 LEPROTL1 RERE RAP1A ERCC2 PITPNM1 PRKAG1 LOC441081 KATNA1 PCBP3 RFC1 NFRKB NUP188 IDH3A NDST1 ARIH2 BAHD1
NUP62 PSD4 GTF2H3 CPSF4 SMC5 TFAP4 P4HA1 ADAM15 B4GALT3 GLMN HMGN4 SIK3 ATM CUL2 GNL2 RTCA MLEC BMS1 EXTL2 CDC7 HNRNPL FRG1 DNAJC7 CDK11A SUMO4
PIGB ENTREP1 TPP2 EEF1AKMT3 WDR62 MMS19 MARS1 MT4 THOC2 HLTF TMEM94 DOK1 BMI1 TCOF1 CHD9 MZF1 NUDT3 SH2B1 ACAP2 CCT4 GTF2A2 PEX3 LAIR1 EIF5B LANCL1
RANBP2 ZBTB35 TAFAZZIN ATP11B MFN2 RAD54L ZPR1 DNAJC8 XPO6 DDX46 SEC63 POLR2C SEPTIN7 UBXN7 TRIM27 LPIN1 PLIN3 INTS10 PLPBP VARS1 SFSWAP PKMYT1 IMPA1 ZMYM4 LSM12
POLR2A PRKCSH HTR7 ORC1 MGAT1 ASH2L PCGF1 CNOT1 KDM3B
